# Sakati syndrome

Organism: Homo sapiens
Source: Enrichr library Rare Diseases AutoRIF Gene Lists
Set type: genes associated with a disease
Resource: https://amp.pharm.mssm.edu/geneshot/

Genes (34):
ADO, ARL2, B4GALT7, CHAT, CHST3, COASY, COL11A1, DCAF17, DDB1, DHCR7, FKBP10, FLNB, FMR1, GDNF, GHR, GHRH, GPI, IGF1, KNL1, P3H2, PGD, PLA2G6, PRKN, SCARF2, TBCA,
TBCB, TBCC, TBCD, TBCE, THAP1, TIMM8A, TRH, VDR, VIM
